Organism: Drosophila melanogaster
Source: Gene Ontology annotations
Aspect: molecular function
Evidence codes: IBA biological aspect of ancestor; IDA direct assay; IEA electronic annotation; IMP mutant phenotype; ISS sequence or structural similarity

Genes annotated directly (12):
- Abl: enables, IDA PMID:2175256; IEA
- Ack (Activated Cdc42 kinase): enables, IDA PMID:11773052; IEA
- Ack-like (Activated Cdc42 kinase-like): enables, IEA; ISS
- Btk: enables, IEA; IBA
- Csk (C-terminal Src kinase): enables, IDA PMID:14508523; IDA PMID:15107833; IDA PMID:18061561; IEA; 1 more
- Fak (Focal adhesion kinase): enables, IMP PMID:10585440; IEA
- FER: enables, IEA
- hop (hopscotch): enables, IDA PMID:23885117; IDA (has input dome; part of cell surface receptor signaling pathway via JAK-STAT) PMID:35905720; IDA (has input Stat92E; part of cell surface receptor signaling pathway via JAK-STAT) PMID:9032284; IEA; 1 more
- Shark (SH2 ankyrin repeat kinase): enables, IEA; ISS PMID:7892198
- Src42A (Src oncogene at 42A): enables, IDA PMID:12014990; IDA (has input cnk) PMID:15660123; IDA (has input TER94) PMID:24550005; IEA; 1 more
- Src64B (Src oncogene at 64B): enables, IDA (has input Raf; part of torso signaling pathway) PMID:18494562; IEA; IBA
- Wee1 (Wee1 kinase): enables, IEA

GO term: non-membrane spanning protein tyrosine kinase activity
Catalysis of the reaction: ATP + protein L-tyrosine = ADP + protein L-tyrosine phosphate by a non-membrane spanning protein.
Identifier: GO:0004715
Parent terms: is a protein tyrosine kinase activity
